# non-syndromic X-linked intellectual disability 30

Organism: Xenopus laevis
Source: Alliance of Genome Resources disease annotations
Evidence codes: IEA electronic annotation

A non-syndromic X-linked intellectual disability characterized by moderate to severe intellectual disability that has material basis in hemizygous mutation in the PAK3 gene on chromosome Xq23.

Associated genes (2):
- pak3.S (p21 protein (Cdc42/Rac)-activated kinase 3 S homeolog): implicated via orthology, IEA based on PAK3 (Hsa)
- pak3.L (p21 protein (Cdc42/Rac)-activated kinase 3 L homeolog): implicated via orthology, IEA based on PAK3 (Hsa)

Identifier: DOID:0112051
Synonyms: INTELLECTUAL DISABILITY, X-LINKED 30; MRX30; MRX47; XLID30; X-linked intellectual developmental disorder 30; X-linked mental retardation 30
Parent terms: is a non-syndromic X-linked intellectual disability; is a X-linked recessive disease
